Organism: Sus scrofa
Source: Gene Ontology annotations
Aspect: biological process
Evidence codes: IBA biological aspect of ancestor

Genes annotated directly (1):
- MYLK (myosin light chain kinase): involved in, IBA

Further genes annotated to more specific terms (3):
- EDN1 (endothelin 1)
- EDN2 (endothelin 2)
- EDNRA (endothelin receptor type A)

GO term: tonic smooth muscle contraction
A process in which force is generated within tonic smooth muscle tissue, resulting in a change in muscle geometry. Force generation involves a chemo-mechanical energy conversion step that is carried out by the actin/myosin complex activity, which generates force through ATP hydrolysis. In the tonic smooth muscle, the muscle contraction occurs without an ordered sarcomeric structure. Tonic smooth muscle contraction occurs as a sustained continuous contraction.
Identifier: GO:0014820
Parent terms: is a smooth muscle contraction
Child terms with annotated genes: artery smooth muscle contraction (3)
